adult antennal lobe projection neuron VL2p adPN
Drosophila melanogaster, Alliance of Genome Resources curated wild-type expression

Adult uniglomerular antennal lobe projection neuron from the ad neuroblast lineage (embryonic born) with dendrites that mainly innervate antennal lobe glomerulus VL2p. It is born in the third division of neuroblast ALad1 during embryogenesis (Yu et al., 2010). There is around one of these per hemisphere, it fasciculates with the medial antennal lobe tract and it is cholinergic (Bates et al., 2020).

Identifier: FBbt:00007450
Synonyms: VL2p adPN; VL2p+; VL2p_adPN
Parent terms: is a persistent antennal lobe projection neuron; is a adult thermosensory projection neuron; is a adult olfactory projection neuron; is a antennal lobe projection neuron to mushroom body; is a adult antennal lobe projection neuron to lateral horn; is a adult cholinergic neuron; is a adult uniglomerular antennal lobe projection neuron adPN

Genes expressed here (1):
- acj6 (abnormal chemosensory jump 6): (adult stage, in situ reporter) PMID:20808769
